Organism: Gallus gallus
Source: Gene Ontology annotations
Aspect: biological process
Evidence codes: IEA electronic annotation; ISS sequence or structural similarity

Genes annotated directly (3):
- SHOC2 (SHOC2, leucine rich repeat scaffold protein): involved in, IEA; ISS
- SRSF6 (serine and arginine rich splicing factor 6): involved in, IEA
- EXTL3 (exostosin like glycosyltransferase 3): involved in, IEA

GO term: negative regulation of keratinocyte differentiation
Any process that stops, prevents, or reduces the frequency, rate or extent of keratinocyte differentiation.
Identifier: GO:0045617
Synonyms: down regulation of keratinocyte differentiation; down-regulation of keratinocyte differentiation; downregulation of keratinocyte differentiation
Parent terms: is a negative regulation of epidermal cell differentiation; is a regulation of keratinocyte differentiation; is a negative regulation of multicellular organismal process
Regulates: negatively regulates keratinocyte differentiation
